O'nyong-nyong virus hypothetical protein
Homo sapiens, Enrichr library Virus-Host PPI P-HIPSTer 2020

Set type: human proteins that interact, or are predicted to interact, with a virus or viral protein
Resource: http://phipster.org/

Genes (39):
- ITGA4 (integrin subunit alpha 4)
- YWHAB (tyrosine 3-monooxygenase/tryptophan 5-monooxygenase activation protein beta)
- RB1 (RB transcriptional corepressor 1)
- ELAVL1 (ELAV like RNA binding protein 1)
- BRCA1 (BRCA1 DNA repair associated)
- ATM (ATM serine/threonine kinase)
- EGFR (epidermal growth factor receptor)
- EP300 (EP300 lysine acetyltransferase)
- PFAS (phosphoribosylformylglycinamidine synthase)
- NPM1 (nucleophosmin 1)
- RBL1 (RB transcriptional corepressor like 1)
- CTNNB1 (catenin beta 1)
- TERF2 (telomeric repeat binding factor 2)
- YWHAE (tyrosine 3-monooxygenase/tryptophan 5-monooxygenase activation protein epsilon)
- BAG3 (BAG cochaperone 3)
- STAT1 (signal transducer and activator of transcription 1)
- B2M (beta-2-microglobulin)
- SRC (SRC proto-oncogene, non-receptor tyrosine kinase)
- RBL2 (RB transcriptional corepressor like 2)
- TP53 (tumor protein p53)
- VCAM1 (vascular cell adhesion molecule 1)
- YWHAZ (tyrosine 3-monooxygenase/tryptophan 5-monooxygenase activation protein zeta)
- SIRT1 (sirtuin 1)
- YWHAQ (tyrosine 3-monooxygenase/tryptophan 5-monooxygenase activation protein theta)
- ARHGEF4 (Rho guanine nucleotide exchange factor 4)
- SFN (stratifin)
- FN1 (fibronectin 1)
- VHL (von Hippel-Lindau tumor suppressor)
- SUMO2 (small ubiquitin like modifier 2)
- ARRB2 (arrestin beta 2)
- YWHAG (tyrosine 3-monooxygenase/tryptophan 5-monooxygenase activation protein gamma)
- LILRB1 (leukocyte immunoglobulin like receptor B1)
- RAD23B (RAD23 nucleotide excision repair protein B)
- YWHAH (tyrosine 3-monooxygenase/tryptophan 5-monooxygenase activation protein eta)
- HSPA4 (heat shock protein family A (Hsp70) member 4)
- TERF1 (telomeric repeat binding factor 1)
- GRB2 (growth factor receptor bound protein 2)
- CSNK2A1 (casein kinase 2 alpha 1)
- STAT3 (signal transducer and activator of transcription 3)
